Intestine (part 1 of 2)
Homo sapiens, Enrichr library Jensen TISSUES

Set type: genes or proteins expressed in a tissue or cell type
Resource: http://tissues.jensenlab.org/

Genes (5377):
ARL6IP1 WRAP53 CTNNBIP1 RRAGA GPX2 SLC5A1 MCM5 IDH3A AIFM1 UBE2Q1 IL1R1 KRT19 EIF2S3 URI1 PIGM THAP4 IDS CERK RREB1 PDCD11 FABP2 TMBIM4 DHRS4 CCDC14 HARS1
C1orf198 SLC35E1 RCC1 GALK1 PUS1 MAP4 FANCA DNAJB1 INTS3 MYEOV TMX2 VDAC2 FKBP3 SECTM1 AKR7A2 NDUFB9 E9PBC9 AAMP LTBP1 PHAX TESC SMIM7 FUCA1 TMTC4 EIF2S1
TFIP11 SEPTIN6 TARBP2 SRSF10 EXOSC5 NIBAN2 NOP56 HSP90B1 MTCH2 SYTL1 CLDN3 CFD GHITM API5 ESRP1 TPT1 CTSH CA12 WDR45 RNF187 PPP2R5D ACTB FADS1 ANAPC1 BIRC5
TXN2 CEP170 BMS1 SLC39A3 C1QBP TOMM70 ISG20L2 RBM39 TMEM161A KHDC4 ECM1 ATL1 PSME2 GNB1 PSMA1 TKT SCAF11 B4GALT3 NACA COL4A1 SENP6 DYNC1LI2 PRR5 ACSS2 SCAMP4
PHF5A FKBP4 PTK6 ADH1B LGALS9 ALAS1 ATP5PF GPAT4 ISLR EPS8 RAB6A GTPBP4 TM9SF3 ZNF3 AKAP13 NUB1 ETFA MFF CTCF SFXN3 POLR2J3 RPRD2 MRPL16 TWF1 NR1H2
MEF2A ADIPOR2 SUMO3 ATP6V0B MDH2 PTTG1 BMP1 NOTCH2NLA DPT CTSA REPIN1 MCF2L ATP5MF UBXN1 DNMBP RPSA2 PBRM1 CTR9 H3-3A SLC39A5 DHX36 PABPC4 ZNF107 ZNF692 OAZ1
DARS1 CYP27A1 DNAJB12 HK1 DDX1 FOS SLC25A4 MED8 CNOT2 PUM3 CDC42EP3 CALCOCO2 TXNDC12 MARCKS AP3M1 PSME4 CDIPT NELFE FAAH HEATR5B TLE4 HIF1AN ANKFY1 PLD3 GPX1
FAM20B IPO13 PLIN2 ARF3 DMKN FNBP1 MRPL27 PTCD3 MLST8 BECN1 AFG3L2 TNS2 REX1BD EFTUD2 HYOU1 PSMB3 SORT1 STXBP5 UBE2S CAPRIN1 GATAD1 PDCD6IP NAA50 GMFB EPB41L4B
MGAT4A CUTA RPSA EIF2A PSMD1 COMMD6 UXT AFF1 KDELR1 NSA2 SLC38A5 CALN1 PDXK CAPG CREB3L1 LINC01559 RANBP9 METTL3 ACOT2 L3MBTL3 TRAM2 SPTBN1 MTHFD2 GPD2 HBS1L
ID2 USP53 PLXNB2 WTAP TBL2 SLC19A1 PPP1R11 ZNF146 TM9SF1 MRPS11 MRPL49 ALDH6A1 SELENBP1 G3BP2 ST13 COQ6 NHERF1 MFAP2 SLC7A5 SI GRK2 GPS1 MRPL45 TBC1D22A INPPL1
BAZ2A MGST3 CYB5R1 P4HA2 ASCC2 PRDX4 ATP6V1E1 CLPTM1L CDK10 COQ9 VPS4B COPG1 TIMM13 SCD TTC32 CCDC85B AP1S1 DDX39B PSMD3 CDX2 IDH2 FBXW4 ST7 ATP6V1G1 SLC40A1
RAB4B FUBP3 NUDT16L1 SUGP2 TRAM1 PRR15 MAN1B1 ZDHHC9 MGRN1 PMEPA1 PWP2 YPEL5 UBAP2 GUCY2C GRHPR VEZF1 PRR15L RACGAP1 CCN1 P2RX5 EIF4H CKAP4 PROCR ARF4 RNF10
CDC37L1 MVP PSMB1 HAVCR1 ADISSP CALR NAAA HUWE1 NCBP2 IL32 NLRX1 NR1D1 WDR48 APTX RBMX DNTTIP2 AKAP1 HCLS1 MIGA2 MRPL18 CENPB ALDOB RPL3 HECTD3 UBE2N
IVD RPL29 ABHD14B CNOT12 PDE4DIP TOM1L2 SFN S100A13 SHISA5 COTL1 TSPAN14 FAXDC2 CCNI2 DDX56 SUDS3 EPS8L3 ADI1 NSFL1C BRI3BP SLC12A4 TMEM33 GGT5 PTGES2 RAB24 TRIM25
EXPH5 SRSF5 ARAP3 TRIP10 RAF1 MANEA DYNC2I2 ACSS1 NELFA TMUB2 IVNS1ABP EPB41L2 ATP10B PLTP MFAP4 TPX2 TOMM40 MARS1 MEP1B YBX2 FIBP PPP1R8 FERMT1 HGD MAT2B
SLC12A3 ATP5PD GATC ZDHHC5 COL18A1 RIPOR1 VPS37B MAP2K1 PCMT1 ERGIC1 BTBD2 MLXIP ATP2C2 TMEM184B UBXN4 KIAA0930 U2AF2 RAB3IP RAB4BP AMN SLK YEATS2 PHLDB1 PIGR ANTXR2
ATRX SNW1 PNMA1 RPL34 ANP32A SLC6A20 EP300 ZNF600 MEP1A PRMT7 CUX1 MMP9 PRKDC ARHGEF7 MCRS1 ZNF678 ATP2A3 ARHGAP9 PRKCD FCGRT IQGAP2 PRDM1 PCNX2 NECTIN1 TOR1AIP2
KARS1 STK16 PCDH1 HAUS3 CDC123 IREB2 ITGB2 RPL9 RNF207 ZNF317 VRK3 HDLBP GORASP1 SRRM2 PTPN11 MRRF OTUD5 ABHD2 RARS1 NLRC5 AIMP2 FOXJ3 NPC2 PRMT2 RPP25
HSP90AB1 CNOT7 DCTD GOLGA8A BLVRB RGPD4 CTSS CROCC DHX35 FBRSL1 ACTR6 WDR75 PFN1 TMSB15A HCFC1 SUPT7L CDCP1 UBE2V1 IPO9 MTFP1 GARS1 IL18BP GCNT3 GUCD1 EEIG1
HAUS4 ARF1 NMD3 ITGA6 RPL36A RPL12 SERPING1 ALDH1B1 MST1 ANXA5 BZW1 ECT2 SPARC CBR1 ECHS1 SRP14 SELENOH KANK2 COL5A1 PSMA3 ARHGAP27 MS4A14 MED29 YTHDF2 CFAP20
THAP11 EHMT2 ACTG2 GBF1 GID8 HDAC5 PPIE FZD4 EVX1 KMT2E C7 PPM1G DDX3X SPAG5 SNTB1 PDRG1 ANP32B EXOSC3 ZDHHC3 ETNK1 SYVN1 CLUH ABCC5 PBXIP1 HOXB13
RANBP1 RBM3 NFYC VAPB PGK1 SRGAP1 HSD17B12 PAK1 WDR5 CNBP RMC1 MBOAT7 PFDN5 PRKAB1 ANXA3 PRPF40A ALKBH5 EIF4A1 PROM2 NQO1 CEMIP NPM1 UROD PPP1R13L GPBP1L1
H6PD ZBTB40 EML4 ALDH2 SMG5 TOP1 SHC1 UBE2K OAT MTIF2 PLVAP ISCA1 ARHGAP26 INTS11 WAPL IRS2 PLXND1 VIPAS39 VPS28 AKT1 XPOT INAVA MTCH1 PIK3R2 TDP1
NCBP3 ELOA LAPTM4B SNX3 DNASE1 ADAM10 NUDT3 NSUN2 SRRT RAPGEF1 GNPDA1 NOL11 TMSB4X PARM1 MSTO1 MCM6 RNF5 PTGES3 PPARA RBBP7 SELENOF MUC1 ACE2 R3HDM1 ANXA9
NAA15 DNAJC7 WDR74 TRIM26 LRBA ATAD3B PRRC2A RPS24 CDC42SE2 MKNK1 RNH1 SCOC KANSL3 KRT32 FAM3D NOTCH1 RBCK1 NAP1L4 HK2 DNAJC1 TOMM6 MACROD1 KCTD10 ZNFX1 DLAT
FBXO28 RHBDF1 SART3 TAF5L FARSB COX8A RPL19 ATXN10 PTPN3 PGLS SNRPN EMP1 IFNAR1 CCDC124 NISCH ZNF587 PKD1 CD151 INSR HDHD5 PTGFRN COA3 KMT2D PRKACB CAMTA2
EIF4EBP2 MICAL2 RFC2 C19orf53 COPS4 CEP164 PREP PPP1R7 FAM219A ITM2A CSNK2A1 RPL13A UBL4A NIPA2 GOSR1 LTBP3 TGM2 CRTAP AKAP8L HPS1 MAMDC2 MMP2 TUBB2B KRT8 ACTG1
RPS17 NUP50 SCIN PTMS TPM1 RPS10 PCOLCE CLUL1 EGFL8 HSPE1 SSBP4 ATG3 NUP85 GSK3A ALG1 RFWD3 HSD17B4 RGS16 EDF1 HNRNPA3 TEX10 MANSC1 TRAP1 C1orf21 C2
PPP1R13B SEL1L3 HSPA1A MBOAT1 PGD SRP72 CHD7 XAB2 SGSM3 ZNRD2 SPATA13 ELOC TEP1 AREL1 WDR73 PHB2 SNRNP25 EXOSC2 PDCD6 VCAN MYO7B GSTM3 EIF1AX VTI1A KIF13B
TOP3A SEC24C SDR39U1 PPP2R3C HDGF ACTL6A SYF2 CDC20B AP2A2 IFI30 RTF2 SLC71A3P NDUFA2 ATP5MJ HSP90AA1 CLRN3 NHSL3 FAM168A ZNF410 RIPK3 AQP8 PATZ1 CS SLC71A2 KAT6A
HACL1 SLC29A1 MYO10 OPTN MLF2 TMEM43 HES6 TNRC6B ASAH1 ITGA5 TMEM50B RPL22 NUMA1 CDS2 CIAO3 CSTF1 RPL39 PACSIN2 ZFYVE27 MRPS27 PPIH PARP9 PRPSAP1 ID1 CHLSN
UBQLN4 PDK3 USP3 HKDC1 ATP6AP1 UFC1 WDR1 SLC25A5 NDE1 MAOA CXXC1 RASAL2 CTDSP2 ALDH7A1 SSU72 ANXA13 NBPF20 CRACR2B SRP19 CD2AP TMEM59 AOC1 THBD NOB1 CDV3
RPL31 SRP54 UQCR10 SBF2 DNMT3A LRRFIP2 SNX22 GALE KAT2A LAMC1 LUM RPL14 EIF5 EXOSC10 JMJD1C CSH2 CCDC97 SECISBP2 PKP2 MUC4 MAPK14 HOXB9 POU2F1 AKTIP EAPP
KIAA0319L MVD TATDN2 EVPL CAPN6 DELE1 CENPM ZC3HAV1 POLH CAVIN1 CLU MEPCE PFKL RPL13 DGLUCY MLX LAT2 NOLC1 CHP2 HYAL2 NDUFA9 DLG5 C7orf25 DYNC1H1 KMT2A
ADAMTS1 GADD45B SHARPIN NADSYN1 SAMD1 ETFB MED28 KALRN TPM2 TP53TG3B ME1 CCDC183 MFHAS1 GGA1 CHMP4B LY6G5B FARP1 PARL C19orf25 CHMP5 MAN2A2 MGAT5 MAP3K20 NAT14 RPUSD4
IWS1 MRPL23 DNPEP RGL2 SIN3A KDM2A PACS2 PMM2 EPHX1 ANXA6 KIF4B TPSAB1 FOXRED1 NKAPD1 ARMC5 ARL2 RCAN1 RNASE9 DUSP3 SDHAF1 FUS INPP5D CYP4F12 PSME3 TMEM203
BCR NT5DC3 SMARCD2 PRELID1 SFPQ CLSTN1 PTDSS2 RPS3A VBP1 UBE2Z TAGLN2 MTG2 NLGN2 PCMTD1 SYNE2 CYB561 PEA15 SLC38A10 RNPEP RTN3 WDR55 ARL6IP5 ZER1 MORF4L2 WIPI1
C1QA HMGB2 RNF213 CHMP2B GINS2 MUS81 SCPEP1 METTL9 EXOG TM9SF4 WLS YWHAQ CD99 FAU P3H4 PERP WAC SLC66A2 SLC2A11 MAZ SAMD4B RPL24 HDHD3 RAI1 YBX1
OXA1L HMG20B RORA GTF3C3 ASMTL GOT1 YWHAG BRD4 NOMO2 MUC20 UBE2I EIF4E2 RGS2 CDC40 LRRFIP1 NSMF KBTBD2 PLAT CLN6 ZNF816 DLG1 COPE SLC27A2 RNMT SF3A1
RAB11FIP4 TERF2IP GTF2IRD1 CIAO1 IRF2BP2 SDC1 SAE1 KDELR3 FIS1 KLF4 PKIG TJP2 RAB7A TOR3A TCF25 SEC61G RPS16 TENT5C M6PR LAMA3 NAT10 DQX1 MICB TGFB1I1 STIP1
VPS35 VKORC1L1 FBXL20 SEL1L SLC39A6 ABL1 PARP1 SNX17 IGFBP3 PA2G4 RWDD2B SLC35B2 BSCL2 MRFAP1L1 ZNF672 UBR4 HMGN1 BIVM PHGR1 ICA1 DBN1 TENT5A ANAPC11 ASF1B FKBP10
USP7 UBC METTL13 TSPAN13 MAP3K11 MPHOSPH8 TFDP1 THOC5 ANKRD11 MAP3K13 EIF4G2 USO1 PPP1CC TMC5 KHSRP KLF5 ZFR GNL3L LMBR1L PCBP2 TYMP PPT1 RNASEK THOC3 CRYAB
ROPN1B PLRG1 NR4A1 ALDH1A3 PRDX6 PDXDC1 ZC3H15 DGKA MDN1 STXBP2 CDH3 EPCAM TUBA1C SLC25A10 UBE2M FH RRBP1 RPL8 UQCRB APOL2 LRP6 MBD4 GORASP2 IMPDH2 PAPSS2
ANXA4 TP53 IARS2 XRCC6 BLCAP PQBP1 MYB CCT2 SMG1 TRIM31 MT1X SACK1H SUMO2 LRATD1 ARMH4 CEBPB L3MBTL2 CDK11A AQP1 FGL2 SLC35A2 DPM2 CD177 COL12A1 TBXAS1
ALG3 MEF2D FAR2 ZNF664 SAMD8 THRA LYPLA2 NECAB3 DENND2D PDIA6 FTL KLHDC3 TOMM20 PUM1 ICMT ACY1 CAPNS1 OLFML3 PCSK7 MRPS35 CEACAM7 ATP6V0E2 ANKRD17 PLEKHM1 TRIM33
TGFBI WFS1 MYLIP TMEM214 DOT1L HOXA10 TMEM131L IRF2 PPP1R14B NAGK NCAPD2 RMND5B RALGAPA2 AGRN ADGRL2 PSRC1 YRDC VPS51 BHLHE40 KCNQ1 FYRD1 LIG1 BAHD1 AKIRIN1 PSMC1
NFKBIA COX5A POFUT1 ANAPC5 FEZ2 NCOR1 SETD3 MUL1 ELOVL5 CERKL SHKBP1 CALML4 MDK CAPN1 RPS25 NSD2 RPS15A AP3D1 RTEL1-TNFRSF6B ENSA LINC01560 FPGS ZNF335 ATPAF1 SNX2
USP48 GGNBP2 RUNX1 SAFB2 SLC43A1 DHPS NPAS2 DNAJC9 ARCN1 ACLY SUPT20H CYB5B VCF1 LZTS2 CIB1 MAPRE3 GNAS UBE2E1 LRP10 RPS27 LSM7 CKAP5 SLC8B1 NMRAL1 TM9SF2
NAMPT NFE2L2 ALOX5 BCL3 SDHC PGRMC1 NCOA7 PPP5C TARDBP IL1RN CALM3 MYH11 DOCK9 ATG13 PHGDH RPRD1B CES2 S100A10 CNIH1 ZC3H11A SRA1 VPS29 DYNLRB1 NUBP2 LMBRD1
NPTN ANG MMP11 NUDT21 BTNL8 SURF4 TSPAN8 TPRG1L CYC1 TMEM167A ATIC SPINT2 WDR12 ALG2 STAU1 BAZ1B CLK1 CHMP3 WDR13 SLC12A2 NAGA SGSM2 TMPRSS2 NUCLEOLIN LSM10
PSMD14 TAPBP PRKAG2 CTBP1 SERINC1 BDH2 SGCA MGST1 ADD3 SORL1 GCN1 ERP44 RABGGTA PRDX5 STYXL2 ISY1 LTBR PPP4C NCKIPSD MYL12A PDLIM3 NEU1 CELF1 RELA PNP
CKB MYO1C CDCA7 SPATC1 HADH PTPN18 GBP3 ATG2B SLC13A2 ADRM1 PLXNA3 HNRNPK CAP1 CXCR4 SEMA4G HNRNPAB EIPR1 DNAJC15 RPS2 GTF2F1 CCND3 LRRC1 RBM14 DES MRPL10
C1orf115 RASA3 TBCC RBM15B PLAGL2 TCIRG1 PDCD2 SERPINA1 C5orf15 SMG9 ADGRA2 SFT2D3 CCNY FKBP8 AMD1 PCDHGC4 GPATCH3 DPEP1 AGPAT5 ATP7A CDC25B LMNA AHCYL2 PFKP ADCY6
ST14 H3C10 RXRA TACC1 BAMBI ASB6 PODN SH3BP2 SLC75A1 SELENOW PIK3C2B EIF4B ZDHHC20 SLC2A4RG DLGAP4 ZNF563 MTOR TPR GLB1 TRIM44 FNIP1 MED15 CDC5L DHCR7 RUVBL2
TARBP1 DEK ACOT11 CCM2 MAPKAPK2 ANPEP PYGB RSRP1 USP5 DUSP1 ITM2B DRG1 JAG1 PLEKHB2 PPIG NOTCH3 ASPH USP54 LGALS3 CCDC47 ABCF2 B4GALT1 PTK7 ADAM9 HSD11B1L
IDE CUL4A ITCH PRICKLE2 DDX54 RCC2 SPSB3 LAMA4 MIA3 H3-5 CAPN2 IKBKG LAD1 MAGEA4 FLNC TPST2 ARL8B SNRPA WBP11 CHD8 NUP155 CCT3 UBE2H CDRT4 VEZT
C1S FOXH1 AGFG2 SRP68 USP10 ABCD4 PLPBP SEPTIN9 PEF1 OTUB1 SPATS2L DUSP11 SP110 ACSL5 UTRN LYRM1 IK RPL7 INTS14 RALA ARHGEF11 SNRPB ULK1 SYNJ2BP ARRB2
MAP4K4 BAG1 CACNA1F SH3BGRL3 RP1 CFAP251 NCOA5 VSIG2 AURKAIP1 TXNIP STRN4 ERCC5 CNPY2 EPS8L2 OSBP NPIPB3 TUBB3 SCYL2 LANCL1 PNPT1 HMBS ACAP2 NDRG2 HNRNPF NDUFB5
TWIST1 ASB1 MFN2 MYH9 PLCE1 SPDYE2 NARF GRN SEMA4B DHRS7B CARHSP1 PPARG GDF15 DTX2 HOXB5 RAB11A KHNYN TAB2 EZH2 SAR1B SPEN COL6A2 ALDH3A2 AGR2 SERPINB6
ZNF207 UBE3C TMEM183A STAT2 CDC50A EFHB SNX27 IL4R NONO SCGB1A1 CNDP2 GSAP NME4 DHRS7 EWSR1 HM13 CRACD STRBP SMARCA5 APOA4 HIF1A PLEKHO1 THUMPD1 DNAJC8 SNX1
CCT7 MCL1 POLR3C OR10K1 LGALS3BP GSPT1 HNRNPD PITX1 CNKSR1 PSAT1 PDGFRB GDI2 GNG2 SETX HMGN2 KDM3A P3H2 PEX16 GNA14 PTPN2 ATP6V1H SCCPDH SLC4A2 SGK1 GPT2
KDM1B ZFAND2B SNX8 TBC1D3C IFRD2 TMUB1 DMAP1 GLUD1 MEAF6 MAU2 MRFAP1 RNF185 SLC30A6 PPP1R12C DYNLL1 ATF3 TUT1 TPRN TEX264 PRC1 FAM50A NUP188 BBX DDB2 XPO7
IGBP1 PLCB3 USF2 NR2C2AP PSMD12 SLU7 ACTR10 GPX3 RAD9A GOLIM4 MLEC TFF3 CYB561D2 ZNF655 CNOT10 ALDOC NEXN SLC1A5 MMADHC ETHE1 ZIC1 CELF2 IL33 COL3A1 MXD1
MAVS NRDC ATP13A3 AKR7A3 CYTH3 PLPP2 RHOF THOC6 EIF3A DOCK6 PDLIM5 PSMB4 H2BC12 OAZ3 DBNL SCAND1 MUC3A ABCC3 CHD9 GPCPD1 SPG21 DCTN1 MAN2B1 E2F4 LYPLA1
PROM1 C6orf89 MYH15 ARHGAP21 FDCSP PDK2 ARL4A TAPBPL KPNA6 ALPI EIF2B3 TMEM50A ECD H3BPU6 KIF20A CDC27 KRIT1 HSF1 EML3 NDUFB3 CAV1 INTS4 NT5C2 POLR2B TMEM97
RSL1D1 CYP51A1 IGFBP5 NDUFB8 PSMD13 ANKRD52 NEK7 NEK6 H2AZ1 TNFRSF12A FLNA PTPRF COMT DAXX TACSTD2 CD81 DUS3L PHF23 SPARCL1 HELZ MPI IFITM2 FUT6 PARP4 RHOB
P4HTM CDCA3 SLC25A28 S100P PDHX SLC39A14 SLC38A2 TGFBR2 DCAF1 ATP5IF1 TRADD INO80 PRDX3 KRAS TSLIG3A TUT7 DOCK1 DDX5 PELO KRT6A LYVE1 CNOT6 GPBP1 LMOD1 ZFP36L1
PDIA4 MRPS21 TCF4 ENOPH1 MCAM KAT8 RAD51 GMDS ITM2C CREB3L2 PTCHD4 DGKZ MCM3AP COPB1 HLA-DQA1 GALT TNPO1 GTF2H4 PRMT1 INSIG1 CTNNB1 CCDC137 DNAAF5 ATP6V1F MYO1E
PTPN23 MST1R HTATIP2 SNUPN NCOA1 KPNA4 PDLIM1 RNASEK-C17orf49 MAPK3 NUMB NFS1 THOP1 RLIM YIF1A IDH3B HSPH1 ATP6AP2 TMEM181 GOLPH3 MTUS1 TOMM34 NUDT22 MYLK TMPRSS4 SLC25A36
TMEM92 MKRN1 PREB HLA-DRA YAP1 CAMK2G PDSS1 NAPRT PSMA2 SKAP2 SPRED1 TEAD2 NOMO1 MLLT6 ELL PLCG1 ODC1 PCYOX1 ARF6 TNFSF13 OFD1 ELP3 EMC8 UBL5 MYO9B
PLSCR1 WDR43 GBP2 EP400 RETSAT DNAJC4 GPR160 KLF13 METAP1 SLC35C1 GRAMD2B NOSTRIN MT2A TRAPPC2L RAC1 MOB4 IPO8 P2RY11 TCTA NUDCD3 SLC2A3 BAP1 PLOD3 MRPL9 METAP2
LMO7 BOLA2 PLEKHA6 DCN ZNF714 SRRM1 MIEF1 CDCA5 ADD1 LRP4 NEURL1 RETREG1 TWF2 NPRL2 ANKRD10 POLR3E ZNF282 NUP214 CTDNEP1 TRIP4 EEF1B2 SH3GL1 GASK1B ENO1 CALM1
CCNK AGMO PRR5L OR4N4 MFSD1 PRPS1 FOXO3 SSH3 TARS1 UBE2E3 YWHAZ PCMTD2 IGFBP7 CAPZB DUSP16 SUMF1 CCNB1 MX1 SBF1 B3GNT1 TMED9 EMP2 MAEA COMMD7 RPIA
COL6A1 SSR2 STX17 STARD10 HLA-F RBPJ ACO1 ICAM3 LARP1 SEC61A1 MYOC PARP6 GCG GBA1 ANKH GLA SRSF7 SORD DDX24 CCDC148 STK38L FBXO7 CORO1A C11orf96 GART
RAB21 GTF3C1 SLC26A2 SAMD12 CANT1 FKBP1A LHX2 GLT8D1 OS9 OAZ2 DLST NCOR2 SEC16A PRKAR1B CCN2 MXRA8 NDUFS5 MRPS12 PTPA NDUFS6 TCF3 KDM7A CCNG1 TIMMDC1 PSMB6
BTNL3 CTTN COASY PPP2CB KMT5A LIMA1 OGDH NSDHL ADIPOR1 RTCB PABPN1 KIAA2013 TAOK3 TMEM164 RPL35 ALG5 TMEM41B MTPAP FLOT2 SLC25A37 JTB SEPHS1 CRISPLD2 TRAK1 PLA2G6
PGAM1 RPF1 ABCB8 GLG1 MRPL46 STEAP3 MIA2 SRPK1 ARL2BP SYBU ZNF148 SUSD2 ZC3H18 RHOC STAP2 YARS2 KDM4B MBOAT2 NUP210 H2AJ DDIT3 TBC1D9B TMBIM6 PSMB7 TMC4
TSPAN7 PXDN UGT1A4 LGMN TUBA1A POLL CLP1 COQ5 ITGA3 ITGB4 IDUA WNT2 CDHR5 CAPZA2 EIF3D ERRFI1 OGA MARVELD3 ZNF791 SETD5 CLK3 ICAM1 C11orf68 PLEKHM2 THBS1
ARSD CORO1B GNAI1 NDUFS1 GAPDH IFI16 POP4 PNRC2 CCT6A PNPLA8 SELENOK NXN MICAL1 ATP8B1 PCF11 OAF PTK2 HSPB7 MET HMOX2 CFI CZIB KIF27 CCHCR1 TOR1AIP1
ATG101 TRIM41 PIK3IP1 FANCL GPRASP2 VPS41 DDX39A NDUFB6 REEP5 SMARCD1 TUBB2A FAM234A ZNF516 RAB35 SLC25A32 MICOS10 TPM4 FAM32A TRAFD1 ACOT13 PABPC1L FUT3 H3-3B GATD3 FASN
ADH1A MPG IP6K2 CDC42BPA GPR35 AHNAK SSTR4 ERICH1 XBP1 RPS12 KRT20 CTTNBP2NL PAQR3 SNX19 ADAR ERAP1 SLC16A5 ZNF212 SAP30BP GMPPA LAMP2 PPP1R15A THSD4 RDH11 PNPLA6
ELMO3 ERBB3 HBP1 SEPTIN2 ARPC2 TSPYL2 GTF2IRD2 ATRN FOXP1 TRA2B GALNT1 MOGAT2 PRR14 C2CD3 COL8A2 CRYL1 TRIO PDK4 TRIB3 FBXO3 BCL7C ECSIT PTPRG FKBP5 PON2
CEACAM1 USP36 ATP5F1B HSDL2 LAP3 VPS52 COG3 SUPT16H MINK1 PHKB CDC37 ILRUN UTP14A SMOC2 NCKAP1 ACP2 CGN BST2 KIF5C NREP TTC3 COPZ1 TNFRSF19 TMEM9B FOXN2
DPP7 DDX42 GIGYF2 GNL3 SERTAD4 LTBP4 SDAD1 DIP2A PHAF1 ABCF3 SH3GLB1 RAB40C UBE3A CYB561A3 MAD2L1BP RABEP2 TAF10 DDX41 MORC2 CBFA2T2 DNAJA3 PSMA5 XRCC5 NOP58 TUBGCP2
EFL1 ADGRA3 YBX3 SLAMF7 YIPF4 FHOD1 PCGF2 GALNT3 MESD CD14 PAIP1 NUDC TXLNA FBXW2 ERH SOCS2 CABLES1 SACK1E EZR MEN1 UBA3 RPL37 SLC25A1 ZNF318 CFAP144
TMEM45B CIAO2B RHOBTB3 BTF3 SMPDL3A TSPAN1 ACAT1 CCT8 PLOD1 CYRIB TRAF4 SLC25A22 NCSTN SFRP2 ZBTB7A UNC45A CENPO APOE PSME1 ARFIP2 TPGS2 MYO18A ZNF276 CTNND1 CASC3
RCC1L GOLGA3 AGT ATP5MC1 PUF60 TFRC SLC35B1 WDR77 PARK7 PSMG4 CDK9 VOPP1 IL6ST TMX4 RABGGTB TMED10 SPDEF CTSL TSEN34 MYCBP SUCLG1 MPST TMEM259 SARS1 SEC13
POM121C BTBD3 ZNHIT2 PIM3 ZNF875 ARAP1 CIT TTC1 EHBP1L1 CYFIP1 TLE2 SETDB1 SLC7A1 ANAPC16 PRR13 GSN CCNL1 KCTD5 COPS7B SUPT6H SDHB MYOF NADK ORC6 AHCY
CANX MEST WASL SP3 VARS1 PPP6R2 ZFAND6 GMPR2 TRIB1 SH3BP1 GPATCH4 HLA-B CLCA4 OSER1 ZNF699 DNMT1 NFIC EHD1 CHORDC1 NFX1 GIMAP4 ADNP ZFTRAF1 BTG2 PICK1
CC2D1A RPL32 CFTR TACC2 PSMC5 ECHDC1 COL1A1 GSTO1 PNKD SCFD1 REG3A FANCI ANKZF1 CSNK1D DHRS3 PPP6R3 CLNS1A MRPS7 SULF1 RBM6 TRIP6 TMEM101 FLII RSRC2 USP39
GMEB1 SYPL1 ATP5F1A PLEKHB1 PAICS IMPA2 BUD23 TRAPPC3 TNRC18 UNC13B CSTPP1 AXIN1 ZDHHC4 TMEM184A CHCHD3 APOL3 CDX1 WIZ LMBR1 TOLLIP MPRIP DPAGT1 HSD11B2 OLFM4 ELAPOR1
DCAF12 PROS1 PSAP TRIR PPP1R12A NUDT5 TCP1 POLR3A CENPU MRPL11 PI3 CHAF1A EI24 AURKA SHMT2 VCL EPB41L1 PCYT2 RGPD5 RPL41 LCP1 PALLD PSMB10 PTOV1 HOOK2
AKAP11 RNF186 PTPRK SNRPG DGAT1 SRSF11 PXN PKN1 CBX5 ZFP41 ATP2C1 RBM17 TSPAN3 GLOD4 UQCRC2 RPL5 CHKA SERBP1 CTSC ATN1 TP53I13 MAP2K3 MANF VDR ARHGEF12
MUC2 IGF2R USP14 GDA DERL1 HEXA ZNF777 CARD19 TNS4 NRP1 PLAUR KLF10 POLD4 BCKDK CD276 USP9X NHERF2 ANTXR1 TRMT1 APOB FBLN5 RGS1 GANAB TRIT1 SOD1
IDH3G RAB14 PRMT5 ALKBH3 AK1 NOL7 AP2B1 NT5E RAD23B EIF5A VPS72 VWF DNAJC16 RTL8A VPS13D SREK1 YIPF3 C14orf93 RPL4 UBL3 SPOP RNF114 OSGEP MTFR1 CPNE1
SLC35A3 EXOC4 CLCN3 MRPL36 FRYL DGUOK PSMD2 ARFGAP1 C5orf24 TXNDC11 BAIAP2 ARFGAP2 EXOC7 AUP1 RYK RBBP6 LTV1 DCXR COL17A1 KIAA1549 UBE2A RRP12 RPL10A SERPINB1 KDM5A
EXTL3 C14orf119 NEMF IFIT3 LUZP1 YY1AP1 POLR2J NF2 ZFPL1 P3H1 TXNDC5 ZNF217 PILRB EXOSC8 CRYZ FSCN1 KIFBP LUC7L TFE3 POLR2E IMP4 ZNF670 AGPAT2 FTSJ3 HINT1
ATP6V0C AK3 BMPR2 ASMT AKR1A1 ATP5MC2 PRKCA PSMC4 ELN CCDC150 SLC11A2 HEMK1 BAG5 PSMB5 COLGALT1 SLC6A8 ZRANB2 APEH HHLA2 MRPL14 HLA-E ERBIN RGS5 TRNAU1AP GRB7
QKI DUSP23 SREBF1 DBI SMG7 HIGD2A CAMK2D CKMT1B HP1BP3 BTN3A2 ABCD3 PPP1R12B PMS2 MYADM OXSR1 OAS2 ZNG1A ENC1 CYFIP2 OR10A5 PITRM1 RBM5 ZNF266 HDAC10 PNPLA2
CSE1L OSBPL3 CNTF CDC42 SYMPK TAGLN KIF1C FAF1 SRM TSPAN18 SEC14L1 EIF2AK2 PIK3CA GOT2 IRF1 ACADM COX7B TMEM106C IST1 C1QTNF1 ABR CA1 TMED4 GRSF1 GPATCH2
SYNPO ZNF384 CNPPD1 CIAO2A DHRSX CAST WDR46 YAF2 HNRNPUL1 ZMYND11 LGALS8 B3GNT3 MICU1 MYBL2 EPC1 HSPB1 NTHL1 PHC2 LDLR PLEK2 LTA4H ASNSD1 FHL2 LIPH TMCO4
SCAP RABGAP1L KLF6 UCK1 KDM5B EEF2 OAS3 DDA1 SPG11 HIRIP3 TM4SF20 MAPK8IP3 TLE3 USP22 GRB2 ANXA7 DDX31 PLK2 TIMM44 NEMP1 PML DAD1 AFTPH BDH1 ZCCHC14
UBQLN1 CCNL2 SNX5 AAR2 RRM2 EIF3C CLPTM1 ITLN1 CDK5RAP1 TJP3 TRUB2 VGLL4 ARPP19 USH1C HSPB6 RAE1 COG5 ENPP2 PLS1 MACC1 FHL1 LSS EIF5B RAB20 ST6GALNAC4
RAB2A TOP2B IER5 SBDS SRPRA UGGT1 MIMS2 HNRNPH3 ATXN7L3 TMED5 SERINC3 FBLIM1 NELFCD MAPKAPK5 PGAP3 OSBPL9 PTMA DVL3 MOGS SCYL1 YKT6 APRT FASTK YME1L1 SMAD5
LANCL2 LAMP1 CCL2 SLC26A6 DDX11 RAB29 ALDH9A1 SSR1 DNAJC11 VWA5A CNIH4 TMEM222 RHEB STK10 PSMA4 CSK TAF6 ATG4B SENP5 MRC2 SYK RNF216 SPG7 LLGL2 MAPKAPK3
SLC2A5 EIF3CL CDK13 MSRB1 GRINA ACTR3 LEPROTL1 PPME1 UBE2G1 KCTD7 PPP1CA DUSP6 PMPCA TAF8 PLPP5 HP DIPK1A SLTM UQCRH A2M PPP2CA NPRL3 SSBP3 HBB ZNF710
MYO19 DIAPH1 BCLAF1 P2RX4 KPNA1 ASNS DKK1 HEPH FIP1L1 TCERG1 COMMD4 PSMC6 HLA-C MRPS18A CSNK1G2 BRD2 CCPG1 PSMC3 PODXL LDHB CLDN4 FLNB NUTF2 RPL7L1 CDH17
PIP4K2B LGR4 BUB3 FAM107B ABCA2 PRP4K KLC1 VIM MFAP1 STRN SIPA1L3 REEP4 LARP7 MAGED1 HPGD MAF1 NAA38 FCGR3B SCRN1 ACAA2 HNRNPA0 TCF12 CYP3A4 KLK6 PCYT1A
